Structure: uv2
Species: Caenorhabditis elegans
Database: Alliance of Genome Resources curated wild-type expression
Description: uterine-vulval cell, medial position of three ut cells.
Identifier: WBbt:0006792
Parent terms: is a uterine-vulval cell
Child terms with annotated genes: Z4.apapaapa (1); Z4.apaappap (1); Z1.pappaapa (1); Z1.papappap (1)

Genes expressed here (10):
- cog-1 (Homeobox domain-containing protein): (Nematoda Life Stage, in situ reporter) PMID:12482710
- gly-2 (Alpha-1,6-mannosylglycoprotein 6-beta-N-acetylglucosaminyltransferase): (Nematoda Life Stage, in situ reporter) PMID:11937505
- lev-8 (AcetylCholine Receptor): (Nematoda Life Stage, in situ reporter) PMID:15773900
- lim-6 (LIM/homeobox protein lim-6): (Nematoda Life Stage, in situ reporter) PMID:10068647
- mua-6 (Intermediate filament protein ifa-2): (Nematoda Life Stage, in situ reporter) PMID:14597206
- nck-1 (NCK (Non-Catalytic region of tyrosine Kinase) adaptor protein family): (Nematoda Life Stage, in situ reporter) PMID:21443870
- nhr-40 (Nuclear hormone receptor family member nhr-40): (Nematoda Life Stage, in situ reporter) PMID:16920335
- nud-1 (Nuclear migration protein nudC): (Nematoda Life Stage, in situ reporter) PMID:11685578
- sek-1 (Dual specificity mitogen-activated protein kinase kinase sek-1): (Nematoda Life Stage, in situ reporter) PMID:11751572
- smf-1 (NRAMP-like transporter smf-1): (Nematoda Life Stage, in situ reporter) PMID:19924247

Further genes annotated to more specific terms (1):
- pnc-1 (nicotinamidase)
